# regulation of cytoskeleton organization

Organism: Dictyostelium discoideum
Source: Gene Ontology annotations
Aspect: biological process
Evidence codes: IEA electronic annotation

Any process that modulates the frequency, rate or extent of the formation, arrangement of constituent parts, or disassembly of cytoskeletal structures.

Genes annotated directly (2):
- gapA (IQGAP-related protein): involved in, IEA
- rgaA (IQGAP-related protein): involved in, IEA

Further genes annotated to more specific terms (125):
aarA, abpE-1, abpE-2, acpA, acpB, arcE, carmil, cnrN, coaA, corA, corB, cpnA, ctxA, ctxB, dagA, DDB_G0268038, DDB_G0270132, DDB_G0270134, DDB_G0271812, DDB_G0272811, DDB_G0276117, DDB_G0276221, DDB_G0276791, DDB_G0277615, DDB_G0278255,
DDB_G0278629, DDB_G0282263, DDB_G0283827, DDB_G0283837, DDB_G0285081, DDB_G0286003, DDB_G0286681, DDB_G0287165, DDB_G0287875, DDB_G0288147, DDB_G0288529, DDB_G0288569, DDB_G0288977, DDB_G0290593, DDB_G0291009, DDB_G0291263, DDB_G0293920, DDB_G0295683, DG1112, dlpA, docA, eb1, elmoA, fam49, forG,
forH, gacG, gacW, gefA, gefQ, gemA, glkA, gmfA, gnrA, gnrB, gnrC, gpbA, grlL, gskA, gxcM, hd, hspc300, lrrA, lst8, mhcA, napA, nat5, nat9, nfaA, ngap,
nhe1, paxB, pdeD, pfdn2, pfkA, piaA, pirA, pldB, proA, proB, proC, qkgA-1, qkgA-2, rac1A, rac1B, rac1C, racA, racB, racC, racD, racE, racF1, racF2, racG, racH,
racI, racJ, racL, racM, racN, racO, racP, racQ, rapA, rapgap1, rapgapB, rasB, scrA, sevA, sodC, svkA, tsuA, twfA, vilA, vilB, vilC, vilD, vinA, wasA, xacA

Identifier: GO:0051493
Synonyms: regulation of cytoskeleton organisation
Parent terms: is a regulation of organelle organization
Regulates: regulates cytoskeleton organization
Child terms with annotated genes: regulation of actin cytoskeleton organization (118); negative regulation of cytoskeleton organization (30); positive regulation of cytoskeleton organization (27); regulation of microtubule cytoskeleton organization (5)
